Organism: Homo sapiens
Source: Enrichr library Rare Diseases GeneRIF Gene Lists
Set type: genes associated with a disease
Resource: https://www.ncbi.nlm.nih.gov/gene/about-generif

Genes (173):
ABCD1, ACTN3, AFG3L1P, AFG3L2, ALDH16A1, ALDH18A1, ALS2, AP4B1, AP4S1, AP5B1, ARHGDIB, ATAD3A, ATG9A, ATL1, ATL2, ATL3, ATP13A2, ATP2B4, ATXN1, ATXN2, ATXN3, B4GALNT1, BICD2, BMPR2, BOLA3,
BSCL2, C19orf12, C9orf72, CAPN1, CCT5, CHD7, CHD8, CLPP, COQ7, CPT1C, CSF1R, CYP27A1, CYP2U1, CYP7B1, DAPK1, DARS2, DCTN1, DDHD1, DDHD2, DNM1L, DNM2, DPP6, DPY30, DSTYK, DYNC1H1,
EGFR, ELOVL4, EPS15, ERLIN2, EXOSC3, F12, FA2H, FABP3, FARS2, FSHMD1A, GALC, GAN, GBA2, GBE1, GJA1, GJC2, GLRX5, GPM6B, GPT, GPT2, HSPD1, HSPE1, HTR3A, IBA57, IFIH1,
IL1RN, IST1, KCNA2, KIDINS220, KIF1A, KIF1C, KIF5A, KLC2, KLC4, KLF4, KY, L1CAM, LIAS, LMNA, LMNB1, LOC647275, LONP1, LYST, MAG, MAP1LC3C, MAP2K4, MAPT, MBP, MFN2, MIF,
MIR224, MMP2, MMP8, MMP9, MT-ATP6, MTHFR, MTRFR, NAT8, NAT8B, NFU1, NIPA1, NIPAL3, NIPAL4, NOP56, NT5C2, OPA1, OPA3, PI4K2A, PLA2G6, PLP1, PNPLA6, POLR3A, PPID, PQBP1, PROS1,
PSEN1, RAB39B, REEP1, REEP2, RTN1, RTN2, SACS, SELENOI, SERAC1, SIRT1, SLC16A2, SLC25A15, SLC2A1, SLC33A1, SNCA, SOST, SPART, SPAST, SPG11, SPG19, SPG21, SPG34, SPG38, SPG41, SPG7,
SPTLC2, STK11, SYNE1, TBL1XR1, TECPR2, TFG, TGFBR2, TH, TRPS1, TUBA1A, TUBB4A, UBQLN2, UNC80, VAMP1, VCP, VPS37A, WASH6P, WASHC5, WRN, WWOX, WWP1, ZFYVE26, ZFYVE27

Gene set: Paraplegia
